Organism: Caenorhabditis elegans
Source: WormEnrichr library GO Biological Process 2018
Set type: genes annotated to a Gene Ontology biological process

Genes (19):
- age-1 (Phosphatidylinositol 3-kinase age-1)
- blmp-1 (B lymphocyte-induced maturation protein 1 homolog)
- che-11 (WD_REPEATS_REGION domain-containing protein)
- che-3 (Cytoplasmic dynein 2 heavy chain 1)
- daf-1 (Cell surface receptor daf-1)
- daf-14 (Smad-related protein daf-14)
- daf-2 (Insulin-like receptor subunit beta;Protein kinase domain-containing protein;receptor protein-tyrosine kinase)
- daf-22 (Non-specific lipid-transfer protein-like 2)
- daf-4 (Cell surface receptor daf-4;Serine/threonine-protein kinase receptor;receptor protein serine/threonine kinase)
- daf-7 (Dauer larva development regulatory growth factor daf-7)
- daf-8 (Smad protein daf-8)
- dhs-28 (Ketoreductase domain-containing protein)
- dyf-11 (TRAF3-interacting protein 1)
- fbxl-1 (F-box/LRR-repeat protein fbxl-1)
- kin-29 (Serine/threonine-protein kinase kin-29)
- osm-1 (Intraflagellar transport protein osm-1)
- osm-3 (Osmotic avoidance abnormal protein 3)
- osm-5 (Intraflagellar transport protein 88 homolog)
- tatn-1 (Tyrosine aminotransferase)

Set: dauer entry (GO:0043053)
